# cerebellar ataxia

Organism: Rattus norvegicus
Source: Alliance of Genome Resources disease annotations
Evidence codes: IEA electronic annotation

A hereditary ataxia that is characterized by ataxia originating in the cerebellum.

Associated genes (16):
- Vps13a (vacuolar protein sorting 13 homolog A): implicated via orthology, IEA based on VPS13 (Sce)
- Aars2 (alanyl-tRNA synthetase 2, mitochondrial): implicated via orthology, IEA based on ALA1 (Sce)
- Atcay (ATCAY kinesin light chain interacting caytaxin): implicated via orthology, IEA based on ATCAY (Hsa)
- Cacna1a (calcium voltage-gated channel subunit alpha1 A): implicated via orthology, IEA based on Cacna1a (Mmu)
- Pnpla7 (patatin like domain 7, lysophospholipase): implicated via orthology, IEA based on sws (Dme)
- Pnpla6 (patatin like domain 6, lysophospholipase): implicated via orthology, IEA based on sws (Dme)
- Samd9l (sterile alpha motif domain containing 9 like): implicated via orthology, IEA based on SAMD9L (Hsa)
- Samd9l2 (sterile alpha motif domain containing 9 like 2): implicated via orthology, IEA based on SAMD9L (Hsa)
- Caprin1 (cell cycle associated protein 1): implicated via orthology, IEA based on CAPRIN1 (Hsa)
- Frmd4a (FERM domain containing 4A): implicated via orthology, IEA based on FRMD4A (Hsa)
- Aars1 (alanyl-tRNA synthetase 1): implicated via orthology, IEA based on ALA1 (Sce)
- Syne1 (spectrin repeat containing nuclear envelope protein 1): implicated via orthology, IEA based on SYNE1 (Hsa)
- Polg (DNA polymerase gamma, catalytic subunit): implicated via orthology, IEA based on POLG (Hsa)
- Vps13c (vacuolar protein sorting 13 homolog C): implicated via orthology, IEA based on VPS13 (Sce)
- Rpgrip1l (Rpgrip1-like): implicated via orthology, IEA based on RPGRIP1L (Hsa)
- L2hgdh (L-2-hydroxyglutarate dehydrogenase): implicated via orthology, IEA based on L2HGDH (Hsa)

Further genes annotated to more specific terms (166):
Afg3l1, Afg3l2, Agtr1a, Agtr1b, Ankfy1, Ano10, Aptx, Atg5, Atg7, Atm, Atn1, Atp8a2, Atr, Atxn1, Atxn10, Atxn1l, Atxn2, Atxn2l, Atxn3, Atxn7, Atxn7l1, Atxn7l2, Bak1, Bax, Bax-ps2,
Bean1, Becn1, Bik, Brf1, Ca8, Cacna1b, Cacna1e, Cacna1g, Cacnb4, Camta1, Ccdc88c, Coa7, Coq8a, Coq8b, Cwf19l1, Dab1, Dnajc19, Dnmt1, Eef2, Elovl4, Elovl5, Fat2, Fgf14, Fxn, Gdap2,
Gfpt1, Gfpt2, Grid2, Grm1, Hdac4, Hsc70-ps1, Hspa1a, Hspa1b, Hspa1l, Hspa2, Hspa8, Hspa8-ps23, Ifng, Ift140, Il2, Il6, Itm2b, Itpr1, Itpr2, Itpr3, Kars1, Kcnc3, Kcnd3, Mme, Mre11,
Msto1, mt-Atp6, mt-Nd1, Nop56, Nptx1, Pcna, Pdyn, Pik3r5, Pitrm1, Pld3, Pmpca, Pnkp, Pnpt1, Polr3b, Ppp2r2a, Ppp2r2b, Ppp2r2c, Ppp2r2d, Prdx3, Prkcg, Pum1, Rab3a, Rere, Rfc1, Rnf216,
Rnu12, Rubcn, S100b, Sacs, Scyl1, Setx, Sil1, Skor2, Slc18a2, Slc1a1, Slc1a3, Slc1a4, Slc1a5, Slc1a6, Slc1a7, Slc9a1, Snx13, Snx14, Snx25, Sptb, Sptbn1, Sptbn2, Sptbn4, Stub1, Syt14,
Tardbp, Tbp, Tbpl1, Tbpl2, Tdp1, Tdp2, Tgm6, Th, Thap11, Thg1l, Tmem240, Top1mt, Tp53, Tp63, Tp73, Tpp1, Trpc3, Ttbk2, Ttpa, Tubb1, Tubb2a, Tubb2b, Tubb3, Tubb4a, Tubb4b,
Tubb5, Tubb6, Twnk, Uba5, Ufm1, Vldlr, Vps11, Vps13d, Vps41, Vwa3b, Wdr81, Wwox, Xrcc1, Zfhx2, Zfhx3, Zfhx4

Identifier: DOID:0050753
Synonyms: adiadochokinesis; cerebellar ataxias; Cerebellar Dysmetria; Cerebellar Hemiataxia; Cerebellar Incoordination; Cerebellar Incoordinations
Parent terms: is a hereditary ataxia; is a Spinocerebellar Ataxias
Child terms with annotated genes: autosomal recessive cerebellar ataxia (86); episodic ataxia type 5 (1); episodic ataxia type 6 (6); hypomyelinating leukodystrophy 8 (1); ITM2B-related cerebral amyloid angiopathy 2 (1); cerebellar ataxia, neuropathy, and vestibular areflexia syndrome (1); mitochondrial myopathy and ataxia (1); cerebellofaciodental syndrome (1); 3-methylglutaconic aciduria type 5 (1); short-rib thoracic dysplasia 9 with or without polydactyly (1); familial hemiplegic migraine 1 (3); Gillespie syndrome (1); Gordon Holmes syndrome (3); autosomal dominant cerebellar ataxia (73)
